# neuron development

Organism: Homo sapiens
Source: miEAA, miRPathDB GO Biological process mature

microRNAs (43):
hsa-miR-1-3p, hsa-miR-101-3p, hsa-miR-1179, hsa-miR-125a-5p, hsa-miR-126-3p, hsa-miR-128-1-5p, hsa-miR-128-2-5p, hsa-miR-133b, hsa-miR-135a-5p, hsa-miR-190a-3p, hsa-miR-199a-5p, hsa-miR-19a-3p, hsa-miR-200a-3p, hsa-miR-200b-3p, hsa-miR-200c-3p, hsa-miR-203a-3p, hsa-miR-205-5p, hsa-miR-206, hsa-miR-21-5p, hsa-miR-218-5p, hsa-miR-22-3p, hsa-miR-222-3p, hsa-miR-223-3p, hsa-miR-224-5p, hsa-miR-29a-3p,
hsa-miR-30a-5p, hsa-miR-31-3p, hsa-miR-34a-5p, hsa-miR-376c-3p, hsa-miR-378a-3p, hsa-miR-429, hsa-miR-448, hsa-miR-451a, hsa-miR-487a-3p, hsa-miR-5011-5p, hsa-miR-519a-3p, hsa-miR-519b-3p, hsa-miR-519c-3p, hsa-miR-6132, hsa-miR-6825-5p, hsa-miR-6836-5p, hsa-miR-9-3p, hsa-miR-9-5p
